# diphosphoinositol pentakisphosphate kinase activity

Organism: Homo sapiens
Source: Gene Ontology annotations
Aspect: molecular function
Evidence codes: IEA electronic annotation; TAS traceable author statement

Catalysis of the reaction: ATP + diphospho-1D-myo-inositol-pentakisphosphate = ADP + bis(diphospho)-1D-myo-inositol-tetrakisphosphate. The isomeric configurations of the diphospho-1D-myo-inositol-pentakisphosphate (PP-IP5) and bis(diphospho)-1D-myo-inositol-tetrakisphosphate (bis-PP-IP4) are unknown.

Genes annotated directly: enables, TAS; IEA (5):
IP6K1 IP6K2 IP6K3 PPIP5K1 PPIP5K2

Identifier: GO:0000829
Synonyms: inositol heptakisphosphate kinase activity; PP-IP5 kinase activity
Parent terms: is a phosphotransferase activity, phosphate group as acceptor; is a inositol phosphate kinase activity
Child terms with annotated genes: 5-diphosphoinositol pentakisphosphate 1-kinase activity (2)
